Disease: Autosomal Dominant Auditory Neuropathy 2
Species: Rattus norvegicus
Database: Rat Genome Database disease ontology annotations
Description: A disease characterized by postlingual onset of progressive bilateral sensorineural hearing loss in the second decade, leading to profound deafness in the fifth decade. Caused by heterozygous mutation in the ATP11A gene on chromosome 13q34.
Identifier: DOID:9004053
Synonyms: AUNA2
Parent terms: is a autosomal dominant nonsyndromic deafness; is a Auditory Neuropathy
Evidence codes: ISO sequence orthology

Genes annotated directly (1):
- Atp11a (ATPase phospholipid transporting 11A): ISO from OMIM
